Organism: Macaca mulatta
Source: Gene Ontology annotations
Aspect: biological process
Evidence codes: IBA biological aspect of ancestor; IEA electronic annotation

Genes annotated directly (4):
- B3GALNT1 (beta-1,3-N-acetylgalactosaminyltransferase 1): involved in, IBA
- B3GALT1 (beta-1,3-galactosyltransferase 1): involved in, IBA
- MPDU1 (mannose-P-dolichol utilization defect 1): involved in, IBA; IEA
- ST6GALNAC1 (ST6 N-acetylgalactosaminide alpha-2,6-sialyltransferase 1): involved in, IBA

Genes annotated directly: involved in, IEA (8):
A0A5F7ZJX0, B4GALT1, FUT1, FUT7, FUT9, MGAT2, ST3GAL2, ST3GAL4

Further genes annotated to more specific terms (1):
LALBA

GO term: oligosaccharide biosynthetic process
The chemical reactions and pathways resulting in the formation of oligosaccharides, molecules with between two and (about) 20 monosaccharide residues connected by glycosidic linkages.
Identifier: GO:0009312
Synonyms: oligosaccharide anabolism; oligosaccharide biosynthesis; oligosaccharide formation; oligosaccharide synthesis
Parent terms: is a oligosaccharide metabolic process; is a carbohydrate biosynthetic process
Child terms with annotated genes: disaccharide biosynthetic process (1)
